Organism: Homo sapiens
Source: Gene Ontology annotations
Aspect: molecular function
Evidence codes: IBA biological aspect of ancestor

Genes annotated directly (1):
- KISS1 (KiSS-1 metastasis suppressor): enables, IBA

GO term: kisspeptin receptor binding
Binding to a kisspeptin receptor.
Identifier: GO:0031773
Synonyms: G-protein coupled receptor 54 binding; hOT7T175 receptor binding; hypogonadotropin-1 receptor binding; KiSS-1 receptor binding; metastin receptor binding
Parent terms: is a neuropeptide receptor binding
